Organism: Mus musculus
Source: miEAA, MNDR mature

microRNAs (1):
mmu-miR-1224-5p

microRNA set: Liver Failure, Acute
